Organism: Homo sapiens
Source: ChEA3 tissue library, breast
Content: genes co-expressed with the factor in samples of this tissue

Co-expressed genes (300):
NRAS, DCLRE1B, DHX9, DCPH1, TBK1, PRMT6, THOC7, ZDHHC20, NBN, BCAS2, GNPNAT1, SRSF1, PSMD6, TRIM37, RPE, ADNP2, RFC3, PRELID3B, RMND1, RFWD3, SIKE1, TDG, TOPBP1, TMEM183A, SLC25A15,
HMGN1, SKA2, CAND1, CENPN, BRIP1, CSDE1, RAD54B, ZFP1, POLE3, CEP15, ENOPH1, HIPK1, TYW2, RPS6KB1, OTUD6B, TUBD1, ATF1, ARPP19, DCAF13, RNF139, KANSL2, DDX20, LYSET, NOL11, NIF3L1,
MCM2, USP10, RNGTT, XPO4, HENMT1, FANCI, SOCS4, USP32, XRCC5, NAA50, NUP210L, C3orf38, LMNB1, ZNF572, MAIP1, RPL30, PSMD12, ZNF410, ZNF845, CDK4, SMG8, SETD3, TMPO, HEATR6, GEMIN5,
OSGIN2, AZIN1, LEO1, UNG, DBF4, RRN3, HSPD1, ZNF732, MRPL9, GABPB1, WDR20, ALG10, SKA3, MAPK6, TAF11, GSKIP, ALKBH1, XPOT, PRIM1, TTF2, UBFD1, APPBP2, SENP1, TATDN1, BOD1,
CDK2, HNRNPC, PAPOLA, ASNSD1, ZBTB6, STARD7, NCBP1, HSPA9, PARPBP, DNAAF2, PPM1D, ANKRD18EP, PCNPP1, SUMO3, BRCA2, HNRNPLL, COIL, B3GALNT1, CTCF, VBP1, BLM, AP1G1, CHCHD3, FAM120AOS, ZNF354A,
MASTL, GINS1, RAD23B, TWF1, ZNF887P, GPHRB, NUP107, ZNF816, ATMIN, PSPC1, NUCKS1, POLR3C, KARS1, MRPL19, AURKA, LARP4, PPP6R3, SPOPL, BEND3P1, PRC1, PHTF1, IDE, TOP2B, SNX4, ZNF146,
ZNF627, DDX23, PPP4R2, RAD51C, CHCHD4, TIMCC, PPAT, IL17D, PHF5A, SMIM15, NUP58, E2F6, AP4E1, CCDC117, UBA2, RNF6, MSH2, RAN, PRDM4, TLK2, SF3B3, MSL3B, PLK4, MCM4, XPO1,
RACGAP1, GZF1, NELFCD, SMN2, CENPO, STAG1, NHP2, BAG5, RBM27, UBL3, NECAP1, PDCD2, MIER3, NCOA3, BZW1, NUDCD1, CCT3, INTS8, INTS14, SLC25A24, SUPT16H, ASB7, RAB5A, PLEKHF2, DARS2,
THAP12, TBC1D30, VTI1B, TIMELESS, GSPT1, MMADHC, CMTR2, EIF2S1, TRUB1, EIF5, GNA13, PTDSS1, DHX15, GON7, ZNF730, NEDD1, IPO4, UBR7, NMD3, SP3, SIX4, RP11-895M11.2, CCNT1, PDIK1L, TRA2B,
MCM7, JPT2, HMGN2, LAPTM4B, EIF4B, SCAF8, SMARCD2, H2BC10, CSTF1, PFDN4, PUS7, ZNF510, ZUP1, LRR1, MCM6, CNBP, SYNCRIP, GTF3A, RP11-423H2.1, PSMD4, BAMBI, AHSA1, CPNE3, LIN54, COG3,
WDR43, MATR3, CLTC, CCT7, SAE1, TTK, STYX, DNA2, VANGL1, FTSJ3, CCNJ, INTS2, CNOT11, ZNF443, BTF3L4P2, H2AZ1, EIF3E, VTA1, PDS5A, TADA1, ACKR3, DHX40, ATP5PB, CBLL1, SET,
TACO1, ZNF287, LRRC58, WDHD1, HAT1, PSMA4, CRNKL1, RIDA, METTL18, FREM2, NUP54, MYBL2, C6orf120, ORC5, PAIP1, DEPDC1B, STX6, NUDT21, TAF7, COP1, ISOC1, FAM91A1, C2orf69, PSMD7, TMEM243

Transcription factor: ZBTB2 (zinc finger and BTB domain containing 2)
